# developmental and epileptic encephalopathy 106

Organism: Homo sapiens
Source: Rat Genome Database disease ontology annotations
Evidence codes: IAGP association of genotype and phenotype

A developmental and epileptic encephalopathy characterized by onset of various types of frequent seizures within the first year of life and profound global developmental delay with limited ability to move and absent speech that has material basis in homozygous mutation in the UFSP2 gene on chromosome 4q35.

Genes annotated directly (1):
- UFSP2 (UFM1 specific peptidase 2): IAGP from OMIM; IAGP from ClinVar PMID:25741868

Identifier: DOID:0070392
Synonyms: DEE106; early infantile epileptic encephalopathy 106
Parent terms: is a autosomal recessive disease; is a developmental and epileptic encephalopathy
